Organism: Rattus norvegicus
Source: Alliance of Genome Resources disease annotations
Evidence codes: IEA electronic annotation

Associated genes (1):
- Rbp3 (retinol binding protein 3): implicated via orthology, IEA based on RBP3 (Hsa)

Disease: retinitis pigmentosa 66
A retinitis pigmentosa that has material basis in mutation in the RBP3 gene on chromosome 10q11.
Identifier: DOID:0110393
Synonyms: RBP3-RELATED DISORDERS; RP66
Parent terms: is a retinitis pigmentosa
